# protein localization to chromatin (GO:0071168)

Organism: Drosophila melanogaster
Source: FlyEnrichr library GO Biological Process GeneRIF Predicted zscore
Set type: genes predicted for the term from their co-expression with genes already linked to it

Genes (16):
asp, Blm, Cenp-C, CoRest, dx, mu2, mus101, nito, Nup154, Nup358, pds5, rig, Sas-4, Spc105R, Sym, woc
